Compound: L-803,087
Species: Homo sapiens
Database: Probes & Drugs

Targets (5):
- SSTR1 (somatostatin receptor 1): biochemical pActivity 6.7
- SSTR3 (somatostatin receptor 3): biochemical pActivity 5.89
- SSTR5 (somatostatin receptor 5): biochemical pActivity 5.41
- SSTR2 (somatostatin receptor 2): biochemical pActivity 5.33
- SSTR4 (somatostatin receptor 4): biochemical pActivity 9.15
